neuromast hair cell morphogenesis
Danio rerio, FishEnrichr library Phenotype GeneRIF

Set type: genes linked to the term through PubMed papers that mention both

Genes (11):
- canx (calnexin)
- dre-mir-183 (microRNA 183)
- emx2 (empty spiracles homeobox 2)
- hdac1 (histone deacetylase 1)
- itga8 (integrin subunit alpha 8)
- kdm1a (lysine demethylase 1a)
- kremen1 (kringle containing transmembrane protein 1)
- pcdh15a (protocadherin-related 15a)
- slc26a2 (solute carrier family 26 member 2)
- smad5 (SMAD family member 5)
- tgfb1a (transforming growth factor, beta 1a)
